pharyngeal pouch 2
Danio rerio, Alliance of Genome Resources curated wild-type expression

Identifier: ZFA:0001130
Synonyms: pharyngeal pouches 2
Parent terms: is a pharyngeal pouches 2-6
Aspect: zebrafish anatomy

Genes expressed here (14):
- alcama (activated leukocyte cell adhesion molecule a): (Pharyngula:Prim-25, immunohistochemistry) PMID:18929555; (Pharyngula:Prim-5, immunohistochemistry) PMID:32061871; 5 more
- col14a1a (collagen, type XIV, alpha 1a): (Pharyngula:Prim-5, immunohistochemistry) PMID:23325806; (Pharyngula:Prim-5, RNA in situ) PMID:23325806
- pax1b (paired box 1b): (Larval:Protruding-mouth, RNA in situ) PMID:32061871; (Larval:Day 4, RNA in situ) PMID:32061871; 3 more
- dlx2a (distal-less homeobox 2a): (Pharyngula:Prim-25, RNA in situ) PMID:32061871
- hoxa2b (homeobox A2b): (Pharyngula:Prim-15, RNA in situ) PMID:16774997
- pax1a (paired box 1a): (Pharyngula:Prim-25, RNA in situ) PMID:32061871; (Pharyngula:Prim-5, RNA in situ) PMID:32061871; 3 more
- edn1 (endothelin 1): (Pharyngula:Prim-15, RNA in situ) PMID:10934026; (Pharyngula:Prim-15, RNA in situ) PMID:21073867; 4 more
- pax8 (paired box 8): (Segmentation:20-25 somites, RNA in situ) PMID:12702667
- dkk1b (dickkopf WNT signaling pathway inhibitor 1b): (Pharyngula:Prim-15, RNA in situ) PMID:25058015; (Hatching:Long-pec, RNA in situ) PMID:25058015; 1 more
- fgf3 (fibroblast growth factor 3): (Hatching:Long-pec, RNA in situ) PMID:20423710; (Segmentation:20-25 somites, RNA in situ) PMID:12702667; 3 more
- nkx2-3 (NK2 homeobox 3): (Pharyngula:Prim-15, RNA in situ) PMID:16871626; (Pharyngula:Prim-15, RNA in situ) PMID:15932752; 7 more
- tbx1 (T-box transcription factor 1): (Pharyngula:Prim-25, RNA in situ) PMID:32061871
- foxi1 (forkhead box i1): (Segmentation:20-25 somites, RNA in situ) PMID:12702667
- hoxb2a (homeobox B2a): (Pharyngula:Prim-15, RNA in situ) PMID:16774997; (Pharyngula:Prim-25, RNA in situ) PMID:16774997
